# megacolon

Organism: Homo sapiens
Source: DISEASES (Jensen lab), knowledge channel; confidence from 1 to 5

A colonic disease that is characterized by an abnormal dilation of the colon.

Genes annotated directly: confidence 5, MedlinePlus (4):
NRG1, NRG3, SEMA3C, SEMA3D

Genes annotated directly: confidence 5, MedlinePlus | confidence 4, UniProtKB-KW (6):
SOX10, EDN3, RET, GDNF, NRTN, EDNRB

Genes annotated directly: confidence 4, UniProtKB-KW (4):
ECE1 L1CAM ZEB2 KIFBP

Further genes annotated to more specific terms (1):
- RMRP (RNA component of mitochondrial RNA processing endoribonuclease)

Identifier: DOID:11372
Synonyms: dilatation of colon
Parent terms: is a colonic disease
Child terms with annotated genes: Hirschsprung's disease (15)
